# GOBP_POSITIVE_REGULATION_OF_VIRAL_TRANSCRIPTION

Organism: Mus musculus
Source: MSigDB 2026.2.Mm, GO biological process

positive regulation of viral transcription

Members (5):
- Dhx9 (DExH-box helicase 9)
- Map3k1 (mitogen-activated protein kinase kinase kinase 1)
- Mdfic (MyoD family inhibitor domain containing)
- Pfn1 (profilin 1)
- Rsf1 (remodeling and spacing factor 1)

Exact source: GO:0050434
